# PD169098

Organism: Homo sapiens
Source: Probes & Drugs

Targets (4):
- ADORA1 (adenosine A1 receptor): covalent; biochemical pActivity 9.02; cellular pActivity 9.02
- ADORA2A (adenosine A2a receptor): cellular pActivity 7.17
- ADORA2B (adenosine A2b receptor): cellular pActivity 6.93
- ADORA3 (adenosine A3 receptor): cellular pActivity 6.87
